Disease: autosomal dominant polycystic kidney disease
Species: Homo sapiens
Database: Alliance of Genome Resources disease annotations
Description: A polycystic kidney disease characterized by the presence of multiple cysts located in the kidney resulting from ciliopathy that disrupts the function of primary cilium, inherited in an autosomal dominant fashion.
Identifier: DOID:898
Synonyms: ADPKD; adult polycystic kidney disease; congenital biliary ectasias
Parent terms: is a autosomal dominant disease; is a polycystic kidney disease
Child terms with annotated genes: polycystic kidney disease 8 (1); polycystic kidney disease 6 (1); polycystic kidney disease 7 (1); polycystic kidney disease 1 (2); polycystic kidney disease 2 (3); polycystic kidney disease 3 (1)
Evidence codes: IAGP association of genotype and phenotype; IEA electronic annotation; IEP expression pattern; IMP mutant phenotype

Associated genes (38):
- PKD1L3 (polycystin 1 like 3, transient receptor potential channel interacting): implicated via orthology, IEA based on lov-1 (Cel)
- MMP1 (matrix metallopeptidase 1): marker, IEP PMID:10644865
- IFT140 (intraflagellar transport 140): implicated, IAGP
- IL1RN (interleukin 1 receptor antagonist): marker, IEP PMID:9090470
- PKD1 (polycystin 1, transient receptor potential channel interacting): implicated via orthology, IEA based on pkd1a (Dre) | implicated, IAGP PMID:21115670; IAGP PMID:8554072
- EDN1 (endothelin 1): marker, IEP PMID:12629276
- CDKN1A (cyclin dependent kinase inhibitor 1A): marker via orthology, IEA based on Cdkn1a (Rno) | marker, IEP PMID:17714589
- MMP9 (matrix metallopeptidase 9): marker, IEP PMID:10644865
- LATS1 (large tumor suppressor kinase 1): implicated via orthology, IEA based on lats1 (Dre)
- IFT88 (intraflagellar transport 88): implicated via orthology, IEA based on osm-5 (Cel)
- KIF28P (kinesin family member 28, pseudogene): implicated via orthology, IEA based on klp-6 (Cel)
- SERPING1 (serpin family G member 1): marker, IEP PMID:24494798
- PKD2L2 (polycystin 2 like 2, transient receptor potential cation channel): implicated via orthology, IEA based on Pkd2 (Dme), pkd-2 (Cel)
- NPHP3 (nephrocystin 3): implicated via orthology, IEA based on Nphp3 (Mmu)
- PKD2L1 (polycystin 2 like 1, transient receptor potential cation channel): implicated via orthology, IEA based on Pkd2 (Dme), pkd-2 (Cel)
- CD14 (CD14 molecule): marker, IEP PMID:20555320
- CFB (complement factor B): marker, IEP PMID:24494798
- ITGA8 (integrin subunit alpha 8): marker, IEP PMID:18277079
- MTOR (mechanistic target of rapamycin kinase): implicated, IMP PMID:23195001
- GFER (growth factor, augmenter of liver regeneration): implicated via orthology, IEA based on ERV1 (Sce)
- RPS6KB1 (ribosomal protein S6 kinase B1): marker via orthology, IEA based on Rps6kb1 (Rno)
- ANGPT2 (angiopoietin 2): marker via orthology, IEA based on Angpt2 (Rno)
- SPP1 (secreted phosphoprotein 1): marker via orthology, IEA based on Spp1 (Rno)
- DNAAF1 (dynein axonemal assembly factor 1): implicated via orthology, IEA based on dnaaf1 (Dre)
- LCN2 (lipocalin 2): marker, IEP PMID:20921623; IEP PMID:22258321
- FOS (Fos proto-oncogene, AP-1 transcription factor subunit): marker, IEP PMID:16049073
- FLNC (filamin C): implicated via orthology, IEA based on flncb (Dre)
- STAT6 (signal transducer and activator of transcription 6): marker, IEP PMID:16399078
- PKHD1 (PKHD1 ciliary IPT domain containing fibrocystin/polyductin): implicated via orthology, IEA based on Pkhd1 (Rno)
- PITX2 (paired like homeodomain 2): marker via orthology, IEA based on Pitx2 (Rno)
- LRP5 (LDL receptor related protein 5): implicated, IAGP PMID:25920554 | implicated via orthology, IEA based on Lrp5 (Rno)
- MYC (MYC proto-oncogene, bHLH transcription factor): implicated via orthology, IEA based on Myc (Mmu)
- BICC1 (BicC family RNA binding protein 1): implicated via orthology, IEA based on Bicc1 (Mmu)
- SLC34A1 (solute carrier family 34 member 1): marker via orthology, IEA based on Slc34a1 (Rno)
- C9 (complement C9): marker, IEP PMID:24494798
- GPBAR1 (G protein-coupled bile acid receptor 1): marker, IEP PMID:28543567
- PKD2 (polycystin 2, transient receptor potential cation channel): implicated, IAGP PMID:21115670; IAGP PMID:22863349 | implicated via orthology, IEA based on Pkd2 (Dme), Pkd2 (Mmu), pkd-2 (Cel), pkd2 (Dre)
- LRP2 (LDL receptor related protein 2): marker via orthology, IEA based on Lrp2 (Rno)

Further genes annotated to more specific terms (4):
- GANAB (glucosidase II alpha subunit)
- ALG5 (ALG5 dolichyl-phosphate beta-glucosyltransferase)
- DNAJB11 (DnaJ heat shock protein family (Hsp40) member B11)
- NEK8 (NIMA related kinase 8)
